# transcription by RNA polymerase II

Organism: Candida dubliniensis CD36
Source: Gene Ontology annotations
Aspect: biological process
Evidence codes: IEA electronic annotation

The synthesis of RNA from a DNA template by RNA polymerase II (RNAP II), originating at an RNA polymerase II promoter. Includes transcription of messenger RNA (mRNA) and certain small nuclear RNAs (snRNAs).

Genes annotated directly (2):
- SPT6 (chromatin-remodeling histone chaperone): acts upstream of or within, IEA
- CD36_19090 (uncharacterized protein): acts upstream of or within, IEA

Further genes annotated to more specific terms (25):
CD36_01460 CD36_03160 CD36_06280 CD36_09520 CD36_11570 CD36_12000 CD36_16350 CD36_17100 CD36_20330 CD36_30910 CD36_41980 CD36_42900 CD36_43750 CD36_54250 CD36_83920 ELA1 GCN5 MED19 RPB11 RPO21 SPT5 SUA71 TAF60 TBP1 TFA1

Identifier: GO:0006366
Synonyms: transcription from Pol II promoter; transcription from RNA polymerase II promoter
Parent terms: is a DNA-templated transcription
Child terms with annotated genes: transcription initiation at RNA polymerase II promoter (19); transcription elongation by RNA polymerase II (4); termination of RNA polymerase II transcription (4)
